dGTP binding
Sus scrofa, Gene Ontology annotations

Binding to dGTP, deoxyguanosine triphosphate.

Identifier: GO:0032567
Parent terms: is a guanyl deoxyribonucleotide binding; is a anion binding
Aspect: molecular function
Evidence codes: IEA electronic annotation

Genes annotated directly (1):
- SAMHD1 (SAM and HD domain containing deoxynucleoside triphosphate triphosphohydrolase 1): enables, IEA
